# SPI1 (Spi-1 proto-oncogene) (part 1 of 15)

Organism: Homo sapiens
Source: GTRD 20.06
Method: at least one ChIP-seq meta-cluster of the factor in the promoter, -1000 to +100 bp from the transcription start site

Bound genes (38128):
5S_rRNA, 7SK, A1BG, A1BG-AS1, A1CF, A2M, A2M-AS1, A2ML1, A2MP1, A3GALT2, A4GALT, A4GNT, AAAS, AACS, AACSP1, AADACL3, AADACL4, AADACP1, AADAT, AAGAB, AAK1, AAMDC, AAMP, AANAT, AAR2,
AARD, AARS1, AARS2, AARSD1, AASDH, AASDHPPT, AASS, AATBC, AATF, ABALON, ABAT, ABCA1, ABCA10, ABCA11P, ABCA13, ABCA15P, ABCA17P, ABCA2, ABCA3, ABCA4, ABCA5, ABCA6, ABCA7, ABCA8, ABCA9,
ABCA9-AS1, ABCB1, ABCB10, ABCB11, ABCB4, ABCB5, ABCB6, ABCB7, ABCB8, ABCB9, ABCC1, ABCC10, ABCC11, ABCC12, ABCC13, ABCC2, ABCC3, ABCC4, ABCC5, ABCC5-AS1, ABCC6, ABCC8, ABCC9, ABCD1, ABCD2,
ABCD3, ABCD4, ABCE1, ABCF1, ABCF2, ABCF2P1, ABCF2P2, ABCF3, ABCG1, ABCG2, ABCG4, ABCG5, ABHD1, ABHD10, ABHD11, ABHD12, ABHD12B, ABHD13, ABHD14A, ABHD14A-ACY1, ABHD14B, ABHD15, ABHD16A, ABHD16B, ABHD17A,
ABHD17B, ABHD17C, ABHD18, ABHD2, ABHD3, ABHD4, ABHD5, ABHD6, ABHD8, ABI1, ABI2, ABI3, ABI3BP, ABITRAM, ABL1, ABL2, ABLIM1, ABLIM2, ABLIM3, ABO, ABR, ABRACL, ABRAXAS1, ABRAXAS2, ABT1,
ABTB1, ABTB2, ABTB3, AC000035.1, AC000067.1, AC000068.2, AC000123.1, AC000403.1, AC001226.1, AC002044.1, AC002056.2, AC002059.1, AC002064.1, AC002069.2, AC002091.1, AC002094.2, AC002094.4, AC002128.1, AC002128.2, AC002310.2, AC002310.4, AC002347.1, AC002368.1, AC002384.1, AC002386.1,
AC002401.3, AC002401.4, AC002456.1, AC002470.1, AC002480.1, AC002480.2, AC002511.2, AC002550.1, AC002551.1, AC002553.1, AC002558.2, AC002558.3, AC003035.2, AC003070.1, AC003092.1, AC003092.2, AC003101.2, AC003102.1, AC003681.1, AC003682.1, AC003685.1, AC003965.2, AC003975.1, AC003982.1, AC003986.1,
AC003986.2, AC003991.1, AC004052.1, AC004053.1, AC004067.1, AC004069.1, AC004076.2, AC004080.1, AC004080.2, AC004080.4, AC004083.1, AC004147.1, AC004147.3, AC004147.5, AC004148.1, AC004156.1, AC004160.1, AC004217.1, AC004223.2, AC004223.4, AC004231.3, AC004232.1, AC004233.1, AC004233.2, AC004233.3,
AC004241.4, AC004257.1, AC004263.1, AC004448.1, AC004449.1, AC004461.2, AC004466.2, AC004470.1, AC004471.1, AC004471.2, AC004477.2, AC004494.1, AC004522.3, AC004528.1, AC004528.2, AC004542.1, AC004542.2, AC004543.1, AC004551.1, AC004584.1, AC004584.3, AC004594.1, AC004597.1, AC004637.1, AC004691.1,
AC004702.1, AC004706.1, AC004771.3, AC004771.4, AC004775.1, AC004801.5, AC004801.6, AC004803.1, AC004817.2, AC004817.3, AC004825.2, AC004828.1, AC004832.4, AC004832.5, AC004837.2, AC004839.2, AC004854.2, AC004869.2, AC004870.2, AC004870.4, AC004895.1, AC004908.1, AC004908.2, AC004908.3, AC004917.1,
AC004918.4, AC004920.1, AC004943.1, AC004943.3, AC004948.1, AC004973.1, AC005005.3, AC005005.4, AC005008.2, AC005009.1, AC005013.1, AC005014.2, AC005019.2, AC005021.1, AC005034.2, AC005041.3, AC005042.2, AC005070.3, AC005072.1, AC005082.1, AC005089.1, AC005096.1, AC005104.1, AC005154.3, AC005154.4,
AC005162.2, AC005180.1, AC005180.2, AC005224.1, AC005224.2, AC005225.1, AC005225.2, AC005225.3, AC005229.4, AC005253.1, AC005256.1, AC005261.2, AC005280.1, AC005288.1, AC005291.1, AC005303.1, AC005307.1, AC005323.1, AC005324.2, AC005324.5, AC005329.3, AC005330.1, AC005332.1, AC005332.4, AC005332.6,
AC005339.1, AC005342.1, AC005342.2, AC005344.1, AC005355.1, AC005381.1, AC005383.1, AC005387.2, AC005392.1, AC005410.2, AC005479.1, AC005479.2, AC005486.1, AC005519.1, AC005520.5, AC005523.1, AC005523.2, AC005529.1, AC005537.1, AC005538.1, AC005540.1, AC005544.1, AC005549.1, AC005562.1, AC005580.1,
AC005586.2, AC005606.2, AC005609.4, AC005614.1, AC005618.1, AC005618.3, AC005625.1, AC005632.3, AC005674.2, AC005696.1, AC005703.1, AC005703.4, AC005726.1, AC005726.2, AC005726.5, AC005736.2, AC005740.4, AC005746.1, AC005746.2, AC005746.3, AC005753.1, AC005757.1, AC005759.1, AC005776.2, AC005779.2,
AC005785.1, AC005786.2, AC005828.2, AC005828.3, AC005828.5, AC005837.4, AC005838.2, AC005845.1, AC005899.1, AC005899.3, AC005899.5, AC005899.8, AC005901.1, AC005908.2, AC005912.2, AC005920.1, AC005920.2, AC005920.3, AC005920.4, AC005921.2, AC005944.1, AC005962.1, AC005972.1, AC005972.3, AC005993.1,
AC006017.1, AC006026.3, AC006027.1, AC006033.2, AC006055.1, AC006058.3, AC006063.1, AC006064.1, AC006076.1, AC006111.1, AC006111.2, AC006111.3, AC006115.1, AC006116.10, AC006116.5, AC006116.7, AC006116.9, AC006146.1, AC006148.1, AC006150.1, AC006157.1, AC006159.1, AC006159.2, AC006213.2, AC006238.1,
AC006249.1, AC006262.3, AC006288.1, AC006299.1, AC006305.1, AC006305.2, AC006357.1, AC006369.2, AC006372.2, AC006435.3, AC006441.1, AC006441.3, AC006441.4, AC006449.2, AC006449.6, AC006450.1, AC006460.1, AC006482.1, AC006483.2, AC006487.2, AC006504.7, AC006511.4, AC006547.3, AC006566.1, AC006581.1,
AC006581.2, AC006946.2, AC006946.3, AC006960.2, AC006960.3, AC006967.2, AC006974.1, AC006974.2, AC007014.1, AC007014.2, AC007029.1, AC007036.1, AC007036.3, AC007038.2, AC007064.2, AC007100.1, AC007114.2, AC007126.1, AC007128.2, AC007159.1, AC007193.1, AC007193.2, AC007216.2, AC007228.1, AC007250.1,
AC007272.1, AC007278.1, AC007278.2, AC007283.1, AC007292.2, AC007292.3, AC007298.1, AC007308.1, AC007314.1, AC007327.2, AC007333.2, AC007336.1, AC007336.2, AC007342.5, AC007347.1, AC007349.1, AC007349.3, AC007349.4, AC007375.3, AC007383.3, AC007384.1, AC007389.5, AC007390.2, AC007405.3, AC007406.1,
AC007406.5, AC007423.1, AC007448.3, AC007463.1, AC007485.1, AC007491.1, AC007493.2, AC007494.2, AC007495.1, AC007513.1, AC007527.1, AC007529.2, AC007540.1, AC007546.1, AC007552.2, AC007556.1, AC007557.1, AC007563.1, AC007563.2, AC007566.1, AC007570.1, AC007598.1, AC007601.2, AC007603.1, AC007610.2,
AC007619.1, AC007620.2, AC007620.3, AC007631.1, AC007638.1, AC007639.1, AC007655.1, AC007656.2, AC007663.3, AC007663.4, AC007671.1, AC007673.1, AC007686.3, AC007728.3, AC007731.2, AC007731.3, AC007785.1, AC007786.2, AC007786.3, AC007787.1, AC007795.1, AC007834.1, AC007861.2, AC007878.1, AC007879.1,
AC007879.2, AC007879.3, AC007879.4, AC007881.2, AC007881.3, AC007906.1, AC007907.1, AC007922.1, AC007923.4, AC007938.1, AC007938.3, AC007950.2, AC007991.2, AC007991.3, AC007996.1, AC008011.2, AC008035.1, AC008040.5, AC008050.1, AC008056.1, AC008063.2, AC008079.1, AC008080.3, AC008083.3, AC008083.4,
AC008103.1, AC008115.1, AC008115.3, AC008147.2, AC008149.1, AC008154.1, AC008154.2, AC008250.1, AC008250.2, AC008264.2, AC008268.1, AC008269.1, AC008277.1, AC008278.1, AC008280.3, AC008395.1, AC008403.3, AC008406.2, AC008406.3, AC008429.3, AC008434.1, AC008438.2, AC008440.3, AC008443.3, AC008443.4,
AC008456.1, AC008494.2, AC008494.3, AC008507.2, AC008522.1, AC008525.2, AC008537.4, AC008539.1, AC008543.5, AC008549.2, AC008551.1, AC008555.1, AC008567.2, AC008569.1, AC008569.2, AC008572.1, AC008581.1, AC008588.1, AC008592.2, AC008592.4, AC008608.2, AC008622.2, AC008627.1, AC008641.1, AC008652.1,
AC008655.2, AC008659.1, AC008663.3, AC008667.1, AC008667.3, AC008667.4, AC008669.1, AC008676.1, AC008686.1, AC008687.2, AC008687.3, AC008700.1, AC008703.1, AC008705.2, AC008708.1, AC008731.1, AC008734.2, AC008735.1, AC008735.2, AC008735.4, AC008736.2, AC008738.1, AC008738.2, AC008738.3, AC008738.5,
AC008738.6, AC008741.1, AC008742.1, AC008750.4, AC008750.5, AC008759.2, AC008759.3, AC008760.2, AC008761.1, AC008763.1, AC008764.3, AC008764.5, AC008764.6, AC008764.7, AC008799.2, AC008805.2, AC008808.2, AC008840.1, AC008852.1, AC008869.1, AC008870.1, AC008870.3, AC008871.1, AC008875.1, AC008877.1,
AC008878.3, AC008878.4, AC008883.1, AC008883.2, AC008885.2, AC008894.1, AC008895.1, AC008897.2, AC008897.3, AC008906.1, AC008906.2, AC008914.1, AC008915.1, AC008937.1, AC008937.3, AC008940.1, AC008945.1, AC008957.2, AC008966.2, AC008972.1, AC008991.1, AC009035.1, AC009039.1, AC009041.1, AC009041.4,
AC009053.2, AC009054.1, AC009054.2, AC009061.1, AC009063.1, AC009063.3, AC009065.1, AC009065.7, AC009086.2, AC009087.1, AC009088.1, AC009088.2, AC009088.3, AC009093.2, AC009093.4, AC009093.6, AC009097.3, AC009097.4, AC009102.1, AC009107.1, AC009117.2, AC009118.1, AC009118.2, AC009118.3, AC009119.2,
AC009120.2, AC009126.1, AC009127.1, AC009133.2, AC009133.3, AC009133.4, AC009139.1, AC009139.2, AC009148.1, AC009152.1, AC009154.1, AC009154.2, AC009159.1, AC009163.1, AC009163.6, AC009163.7, AC009166.1, AC009227.2, AC009228.1, AC009229.2, AC009229.3, AC009262.1, AC009269.3, AC009269.4, AC009269.5,
AC009271.1, AC009283.1, AC009292.2, AC009303.3, AC009305.1, AC009309.1, AC009318.2, AC009318.3, AC009320.1, AC009336.1, AC009365.4, AC009403.2, AC009464.1, AC009486.1, AC009487.1, AC009487.3, AC009495.1, AC009495.3, AC009505.1, AC009509.2, AC009509.4, AC009511.1, AC009511.2, AC009522.1, AC009542.1,
AC009558.1, AC009560.1, AC009570.1, AC009630.2, AC009654.1, AC009686.1, AC009686.2, AC009704.2, AC009716.1, AC009720.1, AC009743.1, AC009754.1, AC009779.5, AC009804.2, AC009812.1, AC009831.1, AC009831.3, AC009902.3, AC009950.1, AC009955.2, AC009955.3, AC009955.4, AC009961.1, AC009971.1, AC009974.1,
AC009975.2, AC009996.1, AC010082.1, AC010132.1, AC010132.4, AC010157.1, AC010163.2, AC010175.1, AC010181.2, AC010183.1, AC010198.1, AC010201.1, AC010201.2, AC010205.1, AC010207.1, AC010223.1, AC010245.2, AC010247.2, AC010261.1, AC010266.1, AC010266.2, AC010271.2, AC010273.2, AC010273.3, AC010280.1,
AC010280.3, AC010300.1, AC010319.3, AC010319.5, AC010320.1, AC010320.3, AC010325.2, AC010326.3, AC010327.5, AC010329.1, AC010333.3, AC010335.1, AC010336.1, AC010336.2, AC010336.3, AC010336.6, AC010387.1, AC010401.1, AC010406.1, AC010425.1, AC010445.1, AC010451.2, AC010463.2, AC010463.3, AC010468.2,
AC010485.1, AC010487.3, AC010504.1, AC010519.1, AC010525.1, AC010531.7, AC010542.2, AC010542.4, AC010547.2, AC010551.1, AC010551.2, AC010551.3, AC010624.2, AC010632.1, AC010634.1, AC010654.1, AC010680.4, AC010722.1, AC010729.2, AC010731.2, AC010735.2, AC010737.1, AC010745.3, AC010745.4, AC010761.1,
AC010761.2, AC010761.4, AC010761.5, AC010761.6, AC010776.3, AC010809.2, AC010834.1, AC010857.1, AC010883.1, AC010894.3, AC010907.2, AC010913.1, AC010969.1, AC010976.1, AC010980.1, AC010982.1, AC010983.1, AC010997.2, AC010997.3, AC010997.5, AC010998.2, AC010999.1, AC011005.4, AC011257.1, AC011287.1,
AC011333.1, AC011337.1, AC011352.1, AC011352.3, AC011363.1, AC011374.1, AC011389.2, AC011396.3, AC011445.1, AC011445.2, AC011450.1, AC011451.1, AC011455.1, AC011461.1, AC011462.2, AC011465.1, AC011466.1, AC011466.3, AC011468.3, AC011468.5, AC011471.2, AC011472.3, AC011473.1, AC011473.2, AC011474.3,
AC011477.3, AC011479.2, AC011481.1, AC011483.1, AC011484.1, AC011491.3, AC011495.3, AC011497.1, AC011498.1, AC011498.3, AC011500.3, AC011509.1, AC011509.2, AC011511.3, AC011516.1, AC011518.1, AC011524.1, AC011525.1, AC011586.1, AC011595.1, AC011611.2, AC011632.2, AC011726.3, AC011731.1, AC011747.2,
AC011773.1, AC011773.2, AC011815.1, AC011815.2, AC011816.2, AC011824.1, AC011825.2, AC011840.3, AC011840.4, AC011891.2, AC011899.3, AC011912.1, AC011933.2, AC011933.4, AC011939.2, AC011939.3, AC011990.1, AC011998.3, AC012065.1, AC012073.1, AC012150.1, AC012150.2, AC012157.2, AC012170.2, AC012170.3,
AC012184.1, AC012186.2, AC012213.4, AC012254.1, AC012306.2, AC012307.1, AC012313.7, AC012313.9, AC012321.1, AC012358.3, AC012363.1, AC012363.2, AC012366.1, AC012368.1, AC012368.2, AC012370.1, AC012409.1, AC012409.3, AC012417.1, AC012442.1, AC012451.1, AC012456.1, AC012456.2, AC012462.2, AC012467.1,
AC012467.2, AC012485.1, AC012485.2, AC012501.2, AC012506.3, AC012507.3, AC012508.1, AC012508.2, AC012510.1, AC012511.1, AC012513.1, AC012555.2, AC012560.1, AC012564.1, AC012574.1, AC012593.1, AC012615.1, AC012615.4, AC012615.5, AC012640.1, AC012640.3, AC012645.4, AC012676.1, AC012676.3, AC013248.1,
AC013356.2, AC013356.3, AC013391.2, AC013394.1, AC013401.1, AC013403.2, AC013437.1, AC013451.2, AC013452.2, AC013472.2, AC013472.3, AC013480.1, AC013546.1, AC013549.3, AC013553.3, AC013553.4, AC013565.3, AC013724.1, AC013726.1, AC013731.1, AC013762.1, AC015563.2, AC015631.1, AC015660.2, AC015660.3,
AC015712.1, AC015712.4, AC015712.7, AC015722.1, AC015726.1, AC015726.2, AC015727.1, AC015795.1, AC015802.1, AC015802.3, AC015802.4, AC015802.5, AC015813.1, AC015813.4, AC015819.2, AC015849.2, AC015849.3, AC015853.1, AC015853.2, AC015871.4, AC015878.2, AC015908.2, AC015908.4, AC015909.3, AC015909.4,
AC015911.2, AC015911.3, AC015911.9, AC015912.3, AC015922.2, AC015922.3, AC015923.1, AC015936.2, AC015961.2, AC015967.1, AC016027.1, AC016027.3, AC016152.1, AC016168.1, AC016257.1, AC016382.1, AC016383.1, AC016396.1, AC016405.1, AC016405.2, AC016526.4, AC016556.1, AC016588.2, AC016590.1, AC016597.2,
AC016687.2, AC016700.3, AC016716.2, AC016722.3, AC016735.1, AC016737.2, AC016738.1, AC016745.2, AC016747.3, AC016751.2, AC016773.1, AC016813.1, AC016831.1, AC016831.5, AC016831.6, AC016866.2, AC016876.3, AC016877.3, AC016885.2, AC016907.2, AC016933.1, AC016949.1, AC016999.1, AC017002.1, AC017048.2,
AC017048.3, AC017053.1, AC017074.2, AC017076.1, AC017083.1, AC017083.2, AC017100.1, AC017104.1, AC017104.3, AC018359.1, AC018362.1, AC018437.2, AC018442.2, AC018445.1, AC018450.1, AC018495.1, AC018511.1, AC018511.2, AC018521.2, AC018521.3, AC018521.6, AC018521.7, AC018529.1, AC018541.1, AC018552.2,
AC018552.3, AC018553.1, AC018553.2, AC018607.1, AC018616.1, AC018635.2, AC018648.1, AC018653.1, AC018653.3, AC018680.1, AC018685.2, AC018690.1, AC018692.1, AC018730.1, AC018731.1, AC018742.1, AC018752.1, AC018755.1, AC018755.4, AC018761.2, AC018761.3, AC018767.3, AC018809.1, AC018832.1, AC018878.1,
AC018904.2, AC018926.1, AC018926.2, AC018926.3, AC019080.4, AC019080.5, AC019103.1, AC019118.2, AC019130.1, AC019131.1, AC019133.1, AC019185.2, AC019193.2, AC019197.1, AC019209.1, AC019209.3, AC019211.1, AC019254.1, AC019254.2, AC019294.3, AC019349.1, AC020551.1, AC020558.1, AC020559.1, AC020611.2,
AC020612.3, AC020634.2, AC020656.1, AC020656.2, AC020658.5, AC020659.2, AC020661.2, AC020661.4, AC020663.3, AC020718.1, AC020743.1, AC020743.2, AC020743.3, AC020765.2, AC020891.1, AC020891.2, AC020891.3, AC020900.1, AC020908.2, AC020910.5, AC020911.1, AC020913.2, AC020915.1, AC020922.4, AC020931.1,
AC020934.2, AC020978.4, AC020978.5, AC021016.2, AC021016.3, AC021087.4, AC021180.1, AC021188.1, AC021192.1, AC021242.3, AC021422.1, AC021483.1, AC021483.2, AC021491.1, AC021491.3, AC021491.4, AC021506.1, AC021549.1, AC021594.1, AC021594.2, AC021613.1, AC021678.2, AC021733.2, AC021736.1, AC021739.2,
AC021739.5, AC021755.3, AC021818.1, AC021860.1, AC022001.2, AC022001.3, AC022007.1, AC022034.3, AC022035.1, AC022081.1, AC022098.2, AC022098.4, AC022113.1, AC022144.1, AC022146.2, AC022150.2, AC022154.1, AC022164.1, AC022165.1, AC022167.1, AC022182.1, AC022182.2, AC022201.2, AC022211.1, AC022211.3,
AC022296.4, AC022306.2, AC022306.3, AC022364.1, AC022382.1, AC022400.4, AC022431.1, AC022441.2, AC022447.2, AC022447.5, AC022469.2, AC022498.1, AC022509.3, AC022509.4, AC022511.1, AC022523.1, AC022535.1, AC022537.1, AC022558.2, AC022596.2, AC022613.2, AC022634.2, AC022679.2, AC022695.3, AC022706.1,
AC022726.1, AC022726.2, AC022733.2, AC022762.1, AC022762.2, AC022784.2, AC022784.3, AC022784.6, AC022858.1, AC022874.1, AC022884.1, AC022893.1, AC022893.3, AC022903.1, AC022916.1, AC022960.1, AC023034.1, AC023034.2, AC023043.4, AC023051.1, AC023078.1, AC023115.1, AC023137.1, AC023158.1, AC023300.1,
AC023302.1, AC023310.4, AC023347.1, AC023389.1, AC023421.1, AC023421.2, AC023442.2, AC023442.3, AC023449.2, AC023469.1, AC023481.1, AC023509.3, AC023510.1, AC023595.1, AC023790.2, AC023794.5, AC023794.6, AC023813.1, AC023813.4, AC023824.1, AC023830.3, AC023906.2, AC023906.3, AC023908.1, AC024028.1,
AC024075.2, AC024075.3, AC024084.1, AC024257.1, AC024257.5, AC024267.5, AC024267.6, AC024270.3, AC024451.4, AC024559.1, AC024575.1, AC024587.2, AC024603.1, AC024610.2, AC024614.2, AC024619.1, AC024619.2, AC024909.1, AC024933.1, AC024941.1, AC025030.2, AC025031.4, AC025154.1, AC025162.1, AC025162.2,
AC025165.4, AC025165.5, AC025175.1, AC025176.1, AC025178.1, AC025187.1, AC025219.1, AC025244.1, AC025252.1, AC025257.1, AC025259.1, AC025265.2, AC025278.1, AC025280.1, AC025283.2, AC025287.2, AC025300.1, AC025370.1, AC025423.1, AC025437.1, AC025437.2, AC025437.3, AC025437.4, AC025437.5, AC025442.1,
AC025465.1, AC025465.2, AC025465.4, AC025475.1, AC025575.1, AC025580.3, AC025752.1, AC025754.1, AC025766.1, AC025773.1, AC025822.2, AC025857.2, AC025887.1, AC025918.1, AC025946.1, AC025947.1, AC026124.2, AC026191.1, AC026202.2, AC026202.3, AC026271.3, AC026316.2, AC026333.3, AC026333.4, AC026336.2,
AC026347.1, AC026353.1, AC026355.2, AC026355.3, AC026356.1, AC026369.2, AC026391.1, AC026401.1, AC026401.2, AC026458.2, AC026469.1, AC026470.2, AC026471.1, AC026471.3, AC026471.4, AC026474.1, AC026495.1, AC026523.1, AC026583.1, AC026585.1, AC026691.1, AC026726.1, AC026741.1, AC026765.2, AC026770.1,
AC026780.1, AC026782.1, AC026787.1, AC026803.2, AC026950.2, AC026979.3, AC026991.1, AC026992.1, AC027018.1, AC027020.2, AC027031.2, AC027045.2, AC027088.2, AC027097.2, AC027117.1, AC027243.1, AC027243.2, AC027271.1, AC027277.2, AC027279.2, AC027281.1, AC027287.2, AC027290.1, AC027307.1, AC027307.3,
AC027373.1, AC027514.1, AC027514.2, AC027601.3, AC027601.4, AC027644.3, AC027682.3, AC027682.4, AC027682.5, AC027682.6, AC027688.2, AC027698.1, AC027702.1, AC027763.2, AC027796.1, AC027801.1, AC027801.3, AC027801.4, AC027808.2, AC032011.1, AC032019.2, AC034102.3, AC034102.4, AC034102.6, AC034102.7,
AC034102.8, AC034154.1, AC034187.1, AC034198.2, AC034206.1, AC034213.1, AC034223.2, AC034226.1, AC034229.1, AC034229.2, AC034229.3, AC034234.1, AC034236.3, AC034238.3, AC034245.1, AC036176.3, AC036222.1, AC037450.1, AC037459.3, AC037486.1, AC037487.2, AC040169.3, AC040174.2, AC040896.1, AC040904.1,
AC040914.1, AC040934.1, AC040963.1, AC040977.1, AC044784.1, AC044802.2, AC044839.2, AC044849.1, AC046130.1, AC046130.2, AC046158.2, AC046195.2, AC048341.2, AC048344.4, AC048382.6, AC048383.1, AC048387.1, AC051618.1, AC051619.4, AC051619.6, AC051619.7, AC051619.8, AC051649.1, AC053503.5, AC053513.2,
AC055716.3, AC055717.2, AC055736.1, AC055811.1, AC055811.3, AC058791.1, AC060234.1, AC060234.3, AC060765.1, AC060766.4, AC060809.1, AC062004.1, AC062015.1, AC062032.1, AC063919.1, AC063926.1, AC063944.3, AC063948.1, AC063962.1, AC063977.6, AC063979.2, AC064801.1, AC064805.1, AC064807.2, AC064807.3,
AC064807.4, AC064834.1, AC064836.2, AC064836.3, AC064853.1, AC064871.2, AC064874.1, AC066613.1, AC067747.1, AC067750.1, AC067751.1, AC067817.1, AC067817.2, AC067852.3, AC067930.1, AC067930.3, AC067956.1, AC068014.1, AC068025.1, AC068135.2, AC068189.1, AC068205.1, AC068205.2, AC068234.3, AC068254.1,
AC068286.1, AC068295.1, AC068308.1, AC068385.1, AC068389.1, AC068389.2, AC068389.3, AC068413.1, AC068418.1, AC068473.2, AC068473.5, AC068491.3, AC068492.1, AC068580.1, AC068594.1, AC068620.2, AC068643.1, AC068672.1, AC068675.1, AC068722.2, AC068724.1, AC068726.1, AC068768.1, AC068790.3, AC068790.5,
AC068790.6, AC068790.7, AC068790.9, AC068792.1, AC068831.6, AC068880.3, AC068898.1, AC068898.2, AC068944.1, AC068987.2, AC068993.2, AC069023.1, AC069061.2, AC069079.1, AC069120.1, AC069148.1, AC069185.1, AC069209.1, AC069213.1, AC069234.1, AC069234.2, AC069234.4, AC069234.5, AC069257.1, AC069287.1,
AC069287.2, AC069307.1, AC069503.3, AC069542.2, AC072039.2, AC072062.1, AC073046.1, AC073050.1, AC073052.2, AC073115.1, AC073257.1, AC073263.1, AC073263.2, AC073283.2, AC073288.2, AC073314.1, AC073316.1, AC073316.2, AC073321.1, AC073325.1, AC073333.1, AC073342.2, AC073367.1, AC073389.1, AC073409.1,
AC073476.3, AC073508.3, AC073517.1, AC073525.1, AC073530.1, AC073569.3, AC073575.2, AC073610.2, AC073626.1, AC073641.1, AC073655.2, AC073657.1, AC073842.1, AC073842.2, AC073848.1, AC073862.1, AC073864.1, AC073869.5, AC073896.4, AC073896.5, AC073912.2, AC073941.1, AC073957.1, AC074031.1, AC074032.1,
AC074044.1, AC074050.2, AC074052.2, AC074131.1, AC074135.1, AC074135.2, AC074183.1, AC074212.1, AC074286.1, AC074327.1, AC074344.2, AC074389.3, AC076968.1, AC077690.1, AC078778.1, AC078788.2, AC078789.1, AC078795.1, AC078795.3, AC078802.1, AC078828.1, AC078842.1, AC078846.1, AC078850.2, AC078851.1,
AC078852.2, AC078880.2, AC078883.2, AC078889.1, AC078906.1, AC078909.1, AC078922.1, AC078929.1, AC078962.1, AC078962.3, AC079015.1, AC079031.1, AC079070.1, AC079098.1, AC079148.1, AC079163.1, AC079171.1, AC079174.1, AC079178.1, AC079209.2, AC079210.1, AC079305.1, AC079305.3, AC079313.2, AC079322.1,
AC079328.2, AC079336.1, AC079336.4, AC079340.1, AC079352.1, AC079384.1, AC079385.3, AC079414.3, AC079447.1, AC079466.2, AC079610.1, AC079610.2, AC079612.2, AC079684.1, AC079763.1, AC079766.1, AC079790.1, AC079793.1, AC079799.1, AC079801.1, AC079834.2, AC079907.1, AC079910.1, AC079915.1, AC079942.1,
AC080011.1, AC080013.5, AC080038.2, AC080075.1, AC080078.1, AC080078.2, AC080188.1, AC083799.1, AC083801.2, AC083809.1, AC083841.3, AC083843.2, AC083862.2, AC083864.1, AC083880.1, AC083900.1, AC083964.1, AC084018.1, AC084018.2, AC084024.1, AC084024.3, AC084030.1, AC084035.1, AC084036.1, AC084082.1,
AC084116.1, AC084125.1, AC084125.3, AC084125.4, AC084211.1, AC084262.1, AC084291.1, AC084346.1, AC084398.2, AC084756.1, AC084757.2, AC084757.4, AC084782.1, AC084809.1, AC084824.3, AC084824.4, AC084824.5, AC084864.1, AC084871.1, AC084876.1, AC087164.1, AC087190.1, AC087190.2, AC087222.1, AC087235.2,
AC087239.1, AC087241.4, AC087257.1, AC087276.2, AC087277.1, AC087280.2, AC087284.1, AC087286.4, AC087289.2, AC087289.5, AC087292.1, AC087362.1, AC087362.2, AC087388.1, AC087392.3, AC087392.5, AC087393.2, AC087399.1, AC087439.1, AC087439.2, AC087463.2, AC087477.3, AC087477.5, AC087500.2, AC087501.1,
AC087501.3, AC087518.1, AC087521.3, AC087521.4, AC087565.1, AC087623.1, AC087623.2, AC087623.3, AC087627.1, AC087633.1, AC087664.1, AC087672.1, AC087721.1, AC087741.1, AC087741.2, AC087742.1, AC087749.2, AC087752.3, AC087863.2, AC087897.2, AC089998.1, AC089998.2, AC090023.2, AC090044.1, AC090099.1,
AC090109.1, AC090115.1, AC090116.1, AC090150.2, AC090155.1, AC090164.2, AC090181.2, AC090186.1, AC090193.1, AC090198.1, AC090206.1, AC090213.1, AC090229.1, AC090236.2, AC090246.1, AC090260.1, AC090340.1, AC090360.1, AC090398.1, AC090409.1, AC090409.2, AC090457.1, AC090503.2, AC090506.1, AC090510.2,
AC090517.2, AC090527.1, AC090527.3, AC090559.2, AC090572.3, AC090578.2, AC090587.2, AC090589.2, AC090607.4, AC090607.5, AC090617.1, AC090617.2, AC090617.3, AC090630.1, AC090692.1, AC090739.1, AC090753.1, AC090772.1, AC090772.2, AC090774.2, AC090826.2, AC090844.2, AC090912.1, AC090922.1, AC090948.1,
AC090948.2, AC090970.2, AC090993.1, AC091027.1, AC091043.1, AC091044.1, AC091045.1, AC091053.1, AC091053.2, AC091057.4, AC091059.1, AC091062.1, AC091096.1, AC091132.2, AC091133.1, AC091133.3, AC091151.1, AC091153.2, AC091163.1, AC091167.5, AC091173.1, AC091179.1, AC091180.3, AC091180.5, AC091182.2,
AC091185.1, AC091212.1, AC091231.1, AC091489.1, AC091493.1, AC091544.2, AC091563.1, AC091564.2, AC091564.3, AC091564.6, AC091588.1, AC091614.1, AC091685.1, AC091730.1, AC091736.1, AC091814.1, AC091819.2, AC091820.2, AC091849.2, AC091860.2, AC091887.1, AC091891.1, AC091917.1, AC091917.2, AC091932.1,
AC091962.1, AC091965.1, AC091965.4, AC091979.2, AC091987.1, AC092067.1, AC092068.1, AC092069.1, AC092070.3, AC092071.1, AC092078.1, AC092111.1, AC092111.2, AC092112.1, AC092117.1, AC092118.2, AC092119.2, AC092119.3, AC092120.1, AC092138.1, AC092139.1, AC092140.2, AC092142.2, AC092143.2, AC092162.2,
AC092168.1, AC092171.4, AC092265.1, AC092279.1, AC092295.1, AC092327.2, AC092336.1, AC092338.1, AC092354.1, AC092376.1, AC092422.1, AC092431.1, AC092435.1, AC092436.3, AC092468.1, AC092542.1, AC092546.1, AC092567.1, AC092590.1, AC092608.1, AC092611.2, AC092620.2, AC092634.4, AC092652.2, AC092667.1,
AC092674.1, AC092675.1, AC092675.2, AC092687.1, AC092687.2, AC092687.3, AC092718.5, AC092720.1, AC092725.1, AC092746.1, AC092747.1, AC092756.1, AC092757.2, AC092794.2, AC092800.1, AC092802.2, AC092802.3, AC092803.1, AC092807.3, AC092813.1, AC092813.2, AC092818.1, AC092828.1, AC092839.2, AC092849.2,
AC092868.2, AC092903.2, AC092924.1, AC092941.1, AC092941.2, AC092944.1, AC092953.2, AC093010.2, AC093010.3, AC093072.1, AC093074.1, AC093117.1, AC093152.1, AC093158.1, AC093159.1, AC093248.1, AC093249.2, AC093277.1, AC093281.2, AC093283.1, AC093292.1, AC093297.2, AC093423.2, AC093424.1, AC093458.1,
AC093484.2, AC093496.1, AC093503.1, AC093503.2, AC093512.1, AC093520.1, AC093523.1, AC093525.5, AC093585.1, AC093591.2, AC093599.1, AC093620.1, AC093627.1, AC093627.3, AC093627.7, AC093642.1, AC093677.2, AC093689.1, AC093702.1, AC093722.1, AC093725.1, AC093732.1, AC093752.2, AC093763.1, AC093766.1,
AC093788.1, AC093802.2, AC093821.1, AC093833.1, AC093849.1, AC093857.1, AC093865.1, AC093879.2, AC093904.1, AC093911.1, AC093915.1, AC093916.1, AC094104.1, AC094104.2, AC094105.1, AC095057.2, AC095057.3, AC096536.2, AC096540.1, AC096543.2, AC096558.2, AC096564.2, AC096577.1, AC096586.1, AC096631.1,
AC096637.1, AC096642.1, AC096649.1, AC096666.1, AC096669.1, AC096708.3, AC096711.2, AC096721.1, AC096736.1, AC096736.3, AC096745.2, AC096772.1, AC096920.1, AC096947.1, AC096992.2, AC096996.2, AC097103.1, AC097110.1, AC097173.2, AC097358.2, AC097359.3, AC097372.1, AC097372.2, AC097375.1, AC097451.1,
AC097461.1, AC097501.1, AC097532.2, AC097534.1, AC097634.2, AC097639.1, AC097641.2, AC097658.2, AC097713.1, AC097724.1, AC098479.1, AC098614.1, AC098679.1, AC098820.3, AC098850.2, AC098868.1, AC098934.4, AC099063.1, AC099066.1, AC099313.1, AC099314.1, AC099329.1, AC099329.2, AC099343.2, AC099344.2,
AC099398.1, AC099508.1, AC099509.2, AC099518.6, AC099521.1, AC099524.1, AC099541.1, AC099552.3, AC099554.1, AC099567.1, AC099677.4, AC099681.2, AC099681.3, AC099684.3, AC099786.1, AC099794.1, AC099811.1, AC099811.4, AC099811.5, AC100763.1, AC100768.1, AC100775.1, AC100778.1, AC100778.2, AC100778.3,
AC100781.1, AC100786.2, AC100791.1, AC100791.2, AC100791.3, AC100793.2, AC100793.4, AC100797.1, AC100801.1, AC100803.3, AC100807.2, AC100810.3, AC100821.2, AC100830.2, AC100830.3, AC100832.2, AC100835.1, AC100839.2, AC100843.1, AC100844.1, AC100847.1, AC100848.1, AC100861.2, AC100863.1, AC100871.2,
AC100872.2, AC102797.1, AC102941.1, AC103563.2, AC103564.1, AC103591.3, AC103681.2, AC103691.1, AC103691.2, AC103702.1, AC103719.1, AC103724.3, AC103726.1, AC103726.2, AC103739.1, AC103739.2, AC103764.1, AC103769.1, AC103794.1, AC103796.1, AC103808.3, AC103808.5, AC103808.6, AC103809.1, AC103843.1,
AC103853.2, AC103855.3, AC103858.1, AC103858.2, AC103876.1, AC103879.1, AC103925.1, AC103949.1, AC103952.1, AC103987.2, AC103993.1, AC104012.1, AC104051.1, AC104066.3, AC104071.1, AC104072.1, AC104118.1, AC104123.1, AC104129.1, AC104135.1, AC104151.1, AC104184.1, AC104187.1, AC104237.3, AC104316.2,
AC104365.3, AC104389.2, AC104389.5, AC104411.1, AC104435.2, AC104457.2, AC104461.1, AC104463.1, AC104472.1, AC104506.1, AC104521.1, AC104532.2, AC104534.1, AC104564.2, AC104564.3, AC104564.4, AC104574.2, AC104623.1, AC104640.1, AC104653.2, AC104662.2, AC104664.1, AC104695.3, AC104695.4, AC104758.4
